Gene set: calmodulin-dependent protein kinase activity
Species: Danio rerio
Database: FishEnrichr library Phenotype GeneRIF Predicted zscore
Set type: genes predicted for the term from their co-expression with genes already linked to it

Genes (42):
zic3, nr4a3, celf2, kidins220b, gpr151, npnta, atp1b3a, olfm1a, msi2b, tcf7l2, rapsn, nsfa, hsp90aa1.2, lurap1, kcnip3b, stmn4, dmxl2, agrn, zbtb33, spred2b, frem2b, kif5aa, zic4, kif1b, appa,
snap25a, olfm1b, lhx9, fez1, cdk5r1b, dpysl3, tgfbi, npas4a, adcyap1b, sim1a, hsp70.3, scn8aa, adarb1a, clstn1, appb, znf219, sema6a
